Organism: Homo sapiens
Source: Harmonizome dataset ChEA Transcription Factor Targets 2022
Set type: transcription factor
Association: target gene-transcription factor associations from low-throughput or high-throughput transcription factor functional studies
Measurement: association by data aggregation

Genes (1272):
PHOX2A, MRTFA, COX20, SPECC1L, SST, DUSP18, CLPB, TNR, STAG1, GTPBP1, CCDC68, MYCBP2, ZNF263, NUDT4, ENSA, WDR19, EPOR, P2RX3, ARMH4, AMOTL1, ZNF282, LRCH4, LMO3, MBNL1, G3BP1,
PREB, SRSF7, NLGN4X, SPHK1, AGBL5, APBB2, USP1, AP3M2, SPAG9, CENPM, H3C14, ABCA12, MBD5, WDR3, ENG, RAC1, ICMT, DESI1, CCDC57, TRIL, FGF19, ETV5, MTR, H4C9, DDX1,
KDM3B, FYN, DNAJC16, ILF2, RIC8B, PPP1CB, E2F6, GLUL, SERBP1, CPEB2, ATIC, MMP7, NID2, PRSS41, CEP126, EIF3D, DNAJC3, FADS1, RNF139, INAVA, FRMD7, SND1, MID1, RBFOX3, MAP2,
RPS23, SPATA12, INO80, KRT17, SDE2, SCAMP3, XRCC2, WASL, PSMB3, DLEU7, LDLR, TNRC6B, PEX5, LSM12, STARD13, NFU1, NT5DC2, TPBGL, INKA1, WDR43, APC2, HSD17B7, ZNF639, INTS12, NKIRAS2,
TEPSIN, PEX10, RPL10A, TYW1B, ADNP2, ZBTB25, UVRAG, SLC60A2, BSG, SMNDC1, POPDC2, CD53, SLC39A13, PRKAA1, KCTD7, CFL1, MYH9, NOM1, PSME3, SMG5, ERH, RETREG3, ITPR1, EVPL, COASY,
UBE2Q1, FLNC, ATF7, MAK16, DCAF16, RBM39, COX17, MCCC1, NEFM, DNAJB12, ORC2, GATAD2B, NUTF2, MCMBP, ABCF3, RAB10, KIAA0825, LIMA1, KIF6, IDS, FGL1, RHEBP1, GSTA4, VANGL2, CNTNAP4,
GTPBP8, BCL2L13, SRRM3, TRIM26, GCLM, TAOK3, ADAMTS19, TNFSF13B, AP2M1, PSMD2, MYT1, YIF1A, NPL, HDAC10, SCD5, CENPU, RNF216, RAPGEF2, INTS5, PDE4DIP, INSM2, RNF168, NOC2L, DUSP6, MSL2,
TFIP11, EZH2, SLC41A3, LIX1, AHCYL1, PDXDC1, CCNB2, LIN54, PDXK, ZBTB18, MYNN, HIGD1C, SLC33A1, TIPARP, SYMPK, TNFRSF19, GPRC5A, H2AC15, TAF5L, ZNF177, TRIQK, IL23R, KIAA1217, TMEM263, PRCD,
RNF34, ACTB, ATAD2, CNBP, PGPEP1, RNF169, FANCD2, ARHGAP26, KCTD2, EML6, TERT, TOR1AIP1, NDUFB9, COL24A1, INTS3, IGF2BP3, ZNF706, CCZ1, SDAD1, NOCT, PATZ1, H2BC8, PDCD1LG2, VPS26C, ETV1,
RRP7A, DVL3, NUP205, REPS1, TUT1, RASA4B, MB, USP53, FUZ, ADD1, P3H4, CCNH, CDK11A, L1CAM, MTFR1L, ICA1, RAB11B, SLC15A4, RPL35A, TOMM70, SYNE1, CCDC107, HHIPL2, NBEA, CSRP1,
ENOPH1, SLC35G2, CBX5, NDUFA5, NOP56, NT5C, MKRN2, CCDC90B, MSTO1, GK5, DNPEP, PRPF8, NDUFB4, LCORL, ZNF717, FAM219A, NPC1, SERPINF1, PDE4B, TAOK2, ACAP3, PNP, NME1, RERE, SPHK2,
VIP, ZC3H4, POM121, TCF4, ZNF746, PPM1E, RABL3, DNAJB8, KANK4, DNAAF5, NUMA1, ARPC2, COX16, JUND, MYO3B, PARS2, HS1BP3, UAP1, COX7A2L, DYRK4, REXO4, ENOX1, KCNJ6, WDR81, ZNF862,
SRGAP1, PRAME, ADAM22, SLC35E2B, MCF2L, CCDC174, LRRC71, GRID2, FMC1-LUC7L2, GOLIM4, RER1, RIOK2, TDP1, RPS6KB2, TRIM28, PI4KA, DCXR, NRSN1, ZNF420, CALCOCO1, ID3, TSLIG3A, UNC5B, RBFOX1, RPS6KB1,
TMED4, SMARCD2, CRYGN, FOXK1, FAM124B, MUC1, CGRRF1, RBFOX2, MRAS, MIA3, ZNF281, ADD3, RBBP5, NAPA, MED18, SWT1, MAPK13, SASS6, CBX6, TCERG1, DDX20, TAS2R16, USP30, ARSK, DSTYK,
PDE4D, MTCL3, ARF4, PDE11A, PRMT5, BBIP1, ZNF764, ACAP2, RNF7, PAMR1, EWSR1, SETDB1, CDC25A, DOCK9, ZNF394, NBPF1, TTC8, HACE1, STARD4, CSRP3, MAPRE3, KCNJ8, COG2, WBP2NL, PBX3,
METAP1, PANK3, NUCB1, BBS9, POGK, STIM2, TPRG1, PRKCH, MPC2, RANGAP1, LUC7L2, CATSPERE, PTRHD1, TRIM33, APRT, TMX4, MDM4, CASZ1, CCT8, MRPL3, HTR3B, H3C1, DCP1B, ZNF292, TWF2,
POLR3C, PDZRN3, SFR1, LDB1, POLR3E, METAP1D, LGALS1, IER2, SEPTIN9, INTS9, PPP3CA, SSR2, H2AC18, ANAPC16, RNF123, CLK1, MECOM, NELL1, RSAD1, TRAPPC9, ETFBKMT, PCYT1A, ABCB10, TSEN34, ATP1B1,
LAYN, AGAP3, KPNB1, SLC8A1, CCNT1, FAM76A, IRF2BP2, GCSAM, MCCC2, API5, CEP120, AK9, STOM, DUSP3, CYP20A1, CHRNB4, DRC8, TRAPPC6A, GRM8, PAFAH2, HAT1, ESYT2, TPST1, TIMM23, LSM14B,
PRG2, KIF1A, CDK15, PLEKHM1, ATP2C1, ORC3, TOP1, B4GALT3, SLC16A1, DDX60L, PACSIN3, RPL3, ANKRD46, PHF14, DDX17, DPYS, ZNF672, AVPI1, UGT2A1, RGS5, TIMP2, DAB2IP, ACLY, S100A13, PPARGC1A,
OLFM3, SART1, KCND1, FGGY, FBRS, EXOSC1, C1GALT1, FAM217B, ADNP, SH3RF1, PPFIA4, BIRC6, PPM1L, SLC39A1, DGAT1, RGS2, NKIRAS1, PLEKHA6, FYTTD1, RMDN3, TOB2, METTL9, PES1, ZNF124, PHLPP1,
ADCK1, ACOT11, ALYREF, TGM2, DAB1, DRG1, TCAIM, FAM43A, BMPR1A, GLTPD2, MAN2C1, PLS1, FMN1, LEFTY1, ACKR2, SYBU, CROT, MRPL38, NEFH, TIMM44, AP2A2, CREB5, RSBN1, PNKD, TMEM186,
LRRC37A3, MXD1, TVP23C, STMN2, AAAS, UQCR11, MAT2B, EXTL2, SCML4, PRKAB2, SUDS3, PPIB, MICAL2, HAPLN1, CDKN1A, OSBPL3, TNFAIP1, RPL36A-HNRNPH2, HNRNPL, AP3B1, ATXN2L, EIF2B4, RARA, CDK5RAP3, KIAA1614,
HEXIM2, MICOS10-NBL1, CEBPZOS, PDIA4, CCDC163, DIAPH1, RWDD1, RNF207, SEC13, BMX, RGS4, TFRC, BFAR, MAFG, SKA2, TRIM55, CCNG2, IBA57, SCHIP1, EFCAB14, NRXN2, COX11, ZC3H12C, CSTF1, FILIP1L,
ZNF768, HSPB1, NOSIP, PAK6, CRKL, POLR2H, P2RY6, MACF1, SPATS1, AKAP1, SLC4A8, ANKDD1B, CKS1B, MRPS33, REPIN1, MYO1B, FAM216A, RAB1B, CEP135, ABAT, SYNGR1, CYB561D1, SNRPB, SACM1L, MRPS23,
NOL7, PRKN, PFDN4, KCNH2, FBXW10, SRSF3, MRPL58, PPP6R2, SLC2A6, KLHL24, RHEBL1, MTG2, SSUH2, RFPL2, VPS13C, HDAC9, MRPL9, TXNIP, FOXJ3, DEPDC5, RPS27, STEAP1B, NFKBIL1, FOSL2, LZTR1,
NEK7, CLIC4, MRPL40, GNA13, TDRKH, SCAND1, ZNF608, MRPL54, ETS2, LDB2, CHRNA9, SCRT1, MAPK8IP3, ALOXE3, RFPL1, ADGRL2, EBLN2, ATG10, OSBPL9, PTH1R, RAB36, SH3BGRL2, KAZN, TRNAU1AP, EIF2B5,
MRPS14, GARS1, DNAJC1, CNOT10, METAP2, VSNL1, STK25, PCNX4, CBFA2T2, DCP1A, ELAVL4, BICC1, KIAA0319, GDPD1, GRWD1, CKMT1B, PHTF2, BCAS2, DXO, NADK, YTHDF1, TMEM119, PNRC2, CDR2L, QTGAL,
PRRT4, STAP2, RABGAP1L, PPP1R12B, PHLDA1, ATRAID, UCKL1, FAM167A, HSPBAP1, APEH, ZNF736, RBM27, RUVBL1, DNAJC5, MFSD12, CENPX, NARF, MLLT3, GOSR2, TLR5, ZNF596, TNPO1, EIF1, ARL17A, CCZ1B,
TP53BP2, PDPR, RPL26, GPC6, ZFYVE26, SEMA3C, HSPA8, MOB4, PXK, TAF5, PLA2G6, ADRM1, AURKAIP1, CDC42EP4, HMGXB4, BABAM1, ERMARD, PPIL2, RAB3GAP2, TP53I3, PHOX2B, MYT1L, POC1A, WDR35, CLDN12,
SYT2, MCL1, RFX5, CYSTM1, BDNF, THG1L, POLE, ACACB, ORMDL3, SAE1, COX14, WARS2, STAMBPL1, STARD3NL, AGL, EPHB3, LUC7L3, BRAT1, PFN3, PLK2, HDLBP, ZNHIT3, SREBF1, MEST, CKMT1A,
ZNF513, BLCAP, AP4B1, TAB1, GFM1, NACAD, GLRX, TCF12, PTBP1, TAFA2, GSE1, NISCH, TBL1XR1, RPL19, ZNF148, ARFGEF2, SGK2, OLFML3, BTRC, TPM3, AGBL3, ABHD16A, RPRD1B, CAPN10, QPCTL,
RBX1, RICTOR, SH2B1, COPS4, KLLN, CSRNP2, NOL11, POMT1, PANK2, LANCL2, TLE3, ADSS2, NDUFS7, AAMDC, ADSL, GTF2IRD2B, CDX1, SLC35B4, DUSP10, APOBEC3C, MAGI2, DBH, SECISBP2L, XBP1, DIPK2A,
OPA1, GNG2, OGDH, IQCE, POT1, TXN2, PMVK, PTRH2, DHX8, DLG1, MAP2K7, MCC, JARID2, RBBP6, ABCB8, MAP3K3, ANKRD40, CCAR2, ELAVL2, ATF3, TSPAN12, RPL38, MAGI3, TMEM106B, RPL27,
DNM3, MXRA7, TPRKB, TCEANC2, IFT57, ASNSD1, WBP2, PHAX, PSMD3, COX18, PMEPA1, TCAF2, KAT6B, NTRK1, CDK12, THOC5, TBCE, ACOX1, GFRA3, GFER, PCBD1, GTF2IRD1, PARK7, EIF3C, CREBL2,
GET4, TXNRD3, DDX42, DGLUCY, EMILIN1, CACNA2D3, CHD9, H3-3A, G6PC3, AHCTF1, WDR74, SH3D19, HADHA, IQSEC3, TCEA1, ABI2, TRIM24, RPL32, GAA, KRT19, KIF16B, USP32, ZNF425, YWHAG, HPF1,
WDR86, TRAF4, AMZ2, PPIP5K2, SPRY4, TSR1, FAM135B, PPP6R1, CLCC1, MAPKAP1, TMEM9, TSKU, H2AZ2, CEP70, METRNL, MICAL3, SPMAP2L, DLX6, ZNF384, TTYH3, RAB6A, RRAS, ADGRV1, METTL21A, RRM2,
RTF1, LRBA, SMDT1, KL, PTPN12, LMNB1, SLC25A44, RP1L1, CABIN1, ERCC6, GSK3B, GADD45A, SDHAF1, UBXN2A, RHOU, SAMD11, PIK3R3, YWHAQ, FRZB, CEP250, FBF1, TRA2B, MAPKBP1, RBM45, ALG12,
SHB, RCC1, RMND1, TUBA1B, SLAIN2, UGGT2, CDK5RAP2, FGF13, TAF13, SHC1, EGFR, NMT1, BCAT2, PSMD11, ZMAT5, KIF21A, THSD7A, ZNF219, SLC10A4, UBE2D4, PLEKHG3, PSMD8, KCNH1, CHGA, LAMTOR2,
H2AC20, RPP14, ARB2A, ZNHIT6, SF3B6, P4HB, HNMT, GNB1L, ARNT, HACD2, RNF145, DYNLL1, KHK, SSU72, CHST15, LZTS1, ANAPC13, RRM2B, GRK5, SLC22A8, FBXO7, GPER1, PGAM1, ALDH3A2, KIAA0513,
IER5, SNRPB2, RUNX1T1, EIF2D, THRAP3, GUK1, HELQ, SNRPE, EIF2S2, FAM76B, TVP23B, SHPRH, SHISA5, RCOR3, NICN1, RSRC1, KEAP1, KIF22, RANGRF, DHTKD1, PTMA, NLRC5, PRKCI, MLLT10, CEP350,
MAMSTR, TRA2A, CHGB, ABT1, VDAC1, ADAT2, ATF6, NBPF9, NUDCD3, DDC, TIMM8B, BRD4, SLC18A1, DHX9, EYS, SRSF2, PAICS, PTK2B, SRGAP3, CYB561, LYSMD1, CIB2, FAM163A, MBD6, CACYBP,
RFX4, CLCN6, ZFAND3, PPIL3, TMCC1, SATB1, KSR1, AKAP9, AGTR1, RBM25, ZSCAN20, NBEAL1, ID2, ECT2, TYW1, BRMS1L, ZNF235, UBE2T, STRADA, SEC61A1, RPS19BP1, ZNF70, PFDN5, TMEM39B, POM121C,
KCNK2, SNAPC1, SCN1A, ZNF584, COIL, VDAC3, MLLT11, CHST2, B3GNT4, MPV17L2, MRPL33, NAIF1, LGSN, POMZP3, IQCJ-SCHIP1, ZNF783, ZNF286A, SYNPO, AOPEP, OGT, CLGN, APH1A, PSME3IP1, DNMT3A, SGIP1,
TRMT11, ZFYVE1, CBX1, PPP1R2, CAMSAP2, FCER1A, POU4F1, NCAPH2, PCDHAC2, ZNF8, SRP9, KLHL3, TMED1, ARHGAP11A, PDAP1, UPB1, ADGRD1, SHF, ARHGAP11B, KLF15, UBR3, UPF2, SHMT2, CANT1, ZPLD1,
GTF2IRD2, TREX1, MED7, TUBD1, PRR14L, NR3C1, POLQ, FOXRED2, MYO10, LRATD1, MIB2, JAK2, KAT7, SNAP47, PDE3A, B3GALNT2, SREBF2, MAPK1IP1L, OBI1, ITGB1, SLC25A12, UQCC2, ZNF595, NUF2, NCOR2,
PTGR2, RADIL, RIMS3, DIABLO, STX16, CDKL2, KCTD16, CACNA1D, MFSD6, MPLKIP, BCAS3, SSR3, CATSPER3, NMNAT2, ABHD5, RPS11, HSPA9, USP28, CLVS1, KPNA2, ZNF76, TMEM214, SLC25A19, PDE4A, DRGX,
UBE2Z, MED12L, THEM4, HTR1F, DEDD, CUBN, TPM1, NPFF, DNAJC11, KDSR, JMJD8, GSTP1, CABLES1, CDK5, TEF, WAPL, ZBTB45, NAXE, XRCC5, ASNS, CENPA, EIF4ENIF1, ASB6, SNRPD3, CDC40,
TLR7, PARL, TTI2, LAPTM4A, JPT1, ADGRA3, ARHGDIA, SHD, AMACR, PCCB, SEC14L1, LFNG, AKT1S1, DLL3, CHAC2, RUFY3, EPB41, ZNF687, TMEM39A, NOL9, VTCN1, SLC6A2, RAB20, EYA1, ZNF74,
SYCE2, SLIT1, LRRC43, RASA4, RHBG, FRAS1, FKBP9, CPE, EBF1, RPS27A, ARID1A, MAPK10, TRMT2A, RGS9, IFT80, UCHL5, CSDE1, CHST13, TMEM167B, IFT122, VIRMA, FRS3, SLC9A1, PIK3C2B, SVOPL,
INTS4, STMP1, ACAD9, MAP3K14, CEP170, KLHL12, ERLIN2, LRIF1, NCOA7, SERTAD4, SUCO, CARM1, TLX2, GBP4, TBC1D31, HCRT, POLR3H, PRODH, SSBP3, DDX59, EXOC7, SOS1, NSF, DNAJC18, PTPN21,
SEMA5B, PCGF1, TARS2, HEXIM1, CCDC88C, LRIG1, ZSCAN25, U2AF2, SIRT1, DMTF1, HNRNPD, MRPS31, TBC1D9, DGCR8, EME1, DPEP2, RGS7, CBX8, ZMAT4, TET2, SDHC, NUP42

Gene set: GATA3-30127528-KELLY-HUMAN-BRAIN-NEUROBLASTOMA
Study: PMID:30127528
